Transport of inorganic cations/anions and amino acids/oligopeptides
Homo sapiens, miEAA, miRPathDB Reactome mature

microRNAs (6):
- hsa-miR-1825
- hsa-miR-493-3p
- hsa-miR-647
- hsa-miR-4639-5p
- hsa-miR-132-5p
- hsa-miR-4285
